# BXPC3_PANCREAS

Organism: Homo sapiens
Source: Harmonizome dataset CCLE Cell Line Proteomics
Set type: cell line
Association: gene-cell line associations by differential expression of genes across cell lines
Measurement: protein expression by mass spectrometry

Pancreatic Adenocarcinoma cell line (Cancer Cell Line Encyclopedia)

Genes (341):
SLC25A19, DCK, ERCC4, NECTIN4, CYP1B1, MCL1, CFAP97, ATP9B, MEX3A, TFIP11, GLUD2, DHX32, UTP18, TMEM11, AP3S1, ARMCX2, INPP5B, UNG, SSBP4, MRPS15, MINDY2, SLC37A2, DNAJC6, HIRA, RPS6KC1,
CLCN6, GNG7, PSMB4, EXT1, RAB29, CDKN2C, COQ6, CRTC2, CLEC11A, RENBP, PAIP1, CENPK, EDC3, ACTR6, CPEB4, NCAM1, HNRNPD, COX7C, METTL18, MTRFR, PCBD1, GALNT10, HBE1, CHTOP, LUC7L2,
SLC38A2, UBXN6, BORCS8, TPT1, TTC21B, ATP5MF-PTCD1, PRKAG2, STAG1, PTPN13, GTPBP4, RPL17, MTSS2, DPYSL2, ARL6IP5, IDUA, ZNF292, CANX, ITGA3, BRPF1, POC1B, FRMPD3, TTC17, SAMD4A, MAP3K4, PRPF39,
PDE3B, MYADM, TRAF4, AMPD2, EPPK1, NCKAP1L, MAP2K7, TOMM40, DECR1, BTN3A3, NCKIPSD, SMARCAD1, SRSF7, BAG3, VPS53, IDI1, MAF1, CCT7, SCRN3, PSMD2, TAPBP, FXR1, CUL4A, SLC30A9, PIGA,
HLA-C, POLR3A, DCTN6, HELZ, PPP1CA, CAMK4, VPS26B, TPRKB, PODXL2, MUC1, PIBF1, ACAP1, ALDH7A1, DDX60, ERP44, ZMYM1, SH3PXD2B, IQGAP2, SSR1, DARS1, TBC1D9, EPS8L2, POLRMT, LRRC40, CEP295,
ITGA2, TFAP2C, C19orf25, RWDD1, DMD, DLAT, LRBA, TRMT13, SYNCRIP, CD40, MTA3, OTUD7B, CAMKMT, MSANTD4, PHF23, GCN1, SIL1, AKAP8, MAPK14, PLCG1, CEP120, EDF1, CYFIP1, PSEN1, IFT57,
BPGM, TRAPPC6A, TEPSIN, SLC52A2, GRPEL2, FOXK1, TRIO, TUT1, FCRLA, PSME4, VCL, DUSP3, MLPH, HEATR5A, NLRP2, FIZ1, PRPSAP1, ANGEL2, MAP1S, ANK3, WDR1, ADAT2, CXCR4, TOR2A, ANKS1A,
CHMP1B, CDC34, KIFBP, KLC1, PPIF, NHERF1, RAP1GDS1, PNPLA8, ARPP19, MSH3, EIF3H, ITSN2, MCM8, LACTB, MDC1, ASH2L, MYC, ITGB8, TNS3, MLKL, AP2B1, CHD4, TRAPPC9, VASP, MICU2,
TFB1M, COPS6, USE1, PI4K2A, PRMT7, ZNF638, TMEM70, TUB, WDR33, KDM5A, EDEM3, SMARCE1, FBXW9, PSAP, PDXDC1, TNFRSF1A, PGPEP1, PPP1R3D, POLR2M, RWDD4, RPL29, LGALS9, IGF2BP3, HRAS, ITFG2,
PFDN1, GLCE, GPX7, AGPAT3, JTB, JMJD1C, MTHFD2, MLLT1, TMEM263, STEAP3, ESYT1, GGCT, RIPOR1, BDH2, DDX49, ACACB, AP3S2, CAMK1D, RBM25, NT5E, PNMA2, ST7, ENTPD5, SCAMP2, RPL34,
CARMIL2, SPECC1, SIRAL1, GOLGA2, VPS50, SERPINF1, HSP90AB1, IBA57, SOD2, COPS7A, MANBAL, CHPF2, PPP6R1, MAP4K2, METTL5, NPAT, DYNLT1, KLHL11, RCOR3, MCUR1, VLDLR, TNKS, AEBP2, ATG14, EIF5,
HLA-B, RPS28, TAP2, MTPN, GNL3L, HSPA4, RHOA, HECTD1, SERPINB1, ATM, ZFR, MRPS2, RAPGEF6, CDC50B, ILF3, FRK, KDM5C, PCGF5, UBE2K, SVIL, SEPHS1, ZNF512, LONP2, SH3GL1, LYPLAL1,
RAP2C, TYMS, DDX27, MAEA, TUBB4A, RGS19, LARS1, RPS24, LBR, RPS5, RARS2, CLTA, ITPR1, MYO1B, HMGB1, FBLIM1, SNRNP35, PRR11, KRT8, EXO1, TNIP1, MTRF1L, NOS1AP, BIN2, PPIG,
YIPF4, SMARCD2, CCDC124, SNRPD1, NAPA, SLC25A16, TSPAN4, SCARB1, ADCY9, INTS4, THUMPD1, RAB43, CCDC71, PTBP3, CAB39, PCMT1

Link: https://depmap.org/portal/cell_line/BXPC3_PANCREAS
